microRNA set: phosphatidylinositol 3-kinase complex class IA
Species: Homo sapiens
Database: miEAA, miRPathDB GO Cellular component mature

microRNAs (1):
hsa-miR-155-5p
